Organism: Homo sapiens
Source: Probes & Drugs

Targets (11):
- KRAS (KRas proto-oncogene, GTPase): cellular pActivity 5.45
- FNTA (farnesyltransferase, CAAX box, subunit alpha): biochemical pActivity 4.92
- FTL (ferritin light chain): biochemical pActivity 4.5
- RECQL (RecQ like helicase): biochemical pActivity 4.45
- KMT2A (lysine methyltransferase 2A): biochemical pActivity 4.68
- MEN1 (menin 1): biochemical pActivity 4.68
- RORC (RAR related orphan receptor C): biochemical pActivity 6.12
- BLM (BLM RecQ like helicase): biochemical pActivity 4.6
- FFP: biochemical pActivity 5.05
- TXNRD1 (thioredoxin reductase 1): biochemical pActivity 6.24
- FNTB (farnesyltransferase, CAAX box, subunit beta): biochemical pActivity 4.92

Compound: manumycin A
